Gene set: globose nucleus, right
Species: Homo sapiens
Database: Harmonizome dataset Allen Brain Atlas Adult Human Brain Tissue Gene Expression Profiles
Set type: tissue
Association: gene-tissue associations by differential expression of gene across tissues
Measurement: gene expression by microarray

High expression (1643):
MFHAS1, ZNRF4, KRTAP5-11, MSLN, R3HDM2, SLC26A5, ARMC5, NCR1, CTDP1, CRMA, ZNF843, PPY2P, SLC10A3, REXO1, VRTN, OR2T5, CSPG4, PRSS21, C11orf21, ZNF213, RAET1K, APOL3, LOC100130856, CSF2RB, MAP2K7,
HPX-2, PRMT3, FSCN2, CLCA1, HMGB4, TFF1, TBC1D10B, DCAF4L2, SCNN1B, C20orf181, ZBTB49, SLC35G1, GJA4, FLJ36848, POLR2F, AGXT, OR4P4, ADAT3, DCDC2B, CACFD1, IER2, NCF4, NCAPH, LINC02908, LINC00687,
G0S2, POLR2J2, ZNF341, LRRC10, OR13C8, GMNC, CCL21, RGS19, UGT2B17, IL17RC, MDFI, SLC5A10, SLC35G5, TRGV5, GYPC, KLF2, C19orf53, SPATA2L, ZNF672, F2RL3, ADAM33, LRRC32, FRG2C, MEX3D, DEFB124,
NALCN, C8orf33, LIME1, GPR84, COA4, DNAH17, APOL5, LTA, IGSF9, ENTPD2, KRTAP5-1, GGTLC2, FTMT, POLD4, PFN3, AMZ1, ZNF157, ZNF775, LARGE2, CD33, KRT39, INSL3, IL26, SLC22A12, CD4,
C20orf141, SIX5, RUBCN, EMILIN1, MUC12, DCD, POLR3D, CSH1, FMOD, SLC7A2, FOXL2, VCY, UMOD, F7, CASZ1, GPC2, SPINK7, C21orf58, ADGRF5P1, USP30-AS1, PFN1, C6orf15, SPRR2E, KIF26A, NPCDR1,
DGKQ, SPI1, KCNG4, KLF4, IGF2, PDP2, ZNF565, ALOX12B, FERMT3, NEK8, BMP10, RNF151, GJB7, MISP, DENND11, ARHGAP19, SNX24, CALML5, SEMG1, ERP29, MAB21L3, P2RY8, LCE3B, PAX9, OR4F3,
EVA1B, NBEAL2, GPR156, KRTAP13-4, PROSER2, ZNF101, SLAMF9, SPNS2, NCCRP1, TNFAIP8, CXCL6, ZNF860, LOC284926, FGR, LDLRAD2, ACBD4, LOC729887, H1-7, FLT4, PALD1, LIX1L, GPR37L1, FBXL14, RNF222, MROH6,
B3GNT6, KBTBD13, ADAMTS7P3, KLF14, UGT2A1, ELOA3P, CDR1, SOX18, AURKB, CIMAP1A, MIDN, IYD, ASCC2, FKBPL, FAM186B, UCN3, PRR34, TRMT61A, TRPS1, TRIM10, TERT, DUSP9, MUSTN1, LINC00029, TNFRSF13C,
ADAMTS14, C22orf15, WDTC1, CSAG1, CBARP, ERCC2, OR2B11, PAX1, CCIN, SPRR2C, VWA1, DNAJB13, MIXL1, NOBOX, LTB4R2, RDH16, LY6S-AS1, SIM2, SEC14L2, ANKRD52, PPP1R27, GLYAT, LINC00315, MAMSTR, DEFB132,
KRTAP12-4, LRRC41, LOC339352, CHMP6, ERVV-1, TRIOBP, LURAP1, AJM1, HAPLN2, ZBTB9, TMEM53, USP17L25, HCN2, ZC3H10, FCGR3B, SRARP, BIRC6, TAPBPL, HRCT1, CUTC, CTF1, OR1S1, CASP8, ISM2, SAA2,
ESR1, LOC401176, OR52R1, PSMB9, EMC6, ALDH3A1, LMCD1, HAAO, FAM3D, HIGD1B, TBC1D20, CCL22, TMEM151A, OR11A1, LOC646938, CCDC71, MIER2, PLEKHF1, NR0B2, CBX8, ETV3, NMRAL1, MFSD2B, TAP2, APOA1,
FER1L5, THBD, DUSP15, GHRHR, OR5F1, PEAR1, HASPIN, CYP2B6, MUC4, DAZAP2, ROPN1B, NUSAP1, TRAPPC14, PGAP2, IFITM4P, FOXQ1, SMOC1, KRTAP10-9, ACP5, PLA1A, CNIH4, ODAD1, SP6, TMEM88, BTG2,
DCAF8L1, ART5, DHRS4L1, RASAL3, CNGB1, SLC27A1, PRB3, DOK3, SCLY, LINC02913, FBLIM1, AGAP2-AS1, DARS2, TBX21, FCER1G, ABCC6, ADRA2B, HMGCS2, GHRL, CNFN, VPS9D1, TMEM277P, CA5A, RAB42, ACAD10,
IGFLR1, OR8G2P, OR2Y1, HLA-L, HHLA2, MCCD1, PTGER2, TUT1, HBG2, RTF2, RIPPLY1, PERM1, RENBP, HIPK3, SLC45A3, H2AC1, FOXS1, ULK4, MAPT-AS1, OSM, ARHGEF37, PNPLA1, SPATA32, SLC22A23, SSX5,
KRTAP9-2, KIRREL1, ENTPD5, GZMM, TPSG1, ATXN1L, NUDT8, SLC13A3, FGF6, GML, PICSAR, PARP3, CASP16P, H4C9, CAV2, SPOUT1, SBF1P1, FBXL19, MCL1, MIR205HG, GUCA2A, RPGRIP1, TTLL2, MXD3, USP29,
DHRS9, GSN, TEX13B, CDH16, OR2H1, ZNF296, TFAP2C, ZFP36, POM121C, GGT1, TMEM72, SERPINB9P1, MRM1, LRRC63, INHBC, FITM1, IFNL2, PRND, CPA5, TRPT1, UCA1, LILRP2, PAX4, HSPA1L, TLX1NB,
LOC100129831, SVOPL, SLC6A10PB, LOC389033, ZNF415, TMEM179, ANKRD2, KRT9, ADGRF5, IFI35, TBC1D27P, KRTAP10-6, GDNF, FBXL9P, PDCD1, ZBTB7B, SPRED3, MMRN2, C22orf46P, CCRL2, EPB41L2, DNASE1, ZMYND15, HSPC081, LOC728470,
HSD17B4, OR52W1, LINC02907, LOC646513, ZDHHC8, TMEM82, HMX1, LCN6, ARHGAP45, LAMTOR4, SLC39A7, LLGL1, CDA, C2CD4A, RSPH6A, TIMMDC1, FOXC2, NKX6-3, ZNF624, GPR119, CIMIP7, SLC6A10P, AXL, SKP2, SERHL2,
SFTPB, UVRAG, MTMR9LP, FREY1, PHLDA1, EVI2A, SPMIP9, OR52N2, LENG9, RCL1, TMEM174, ABCG8, RELA, HSD3B7, EIF3B, ALPG, OR7E5P, ARID5A, SHPK, CDK2, HYAL2, RNF44, VSIG10L, TEX46, SBK2,
RAB20, KCNJ15, SERTAD1, LMNTD2, F2RL1, KLHL34, IFNAR2, FCER2, NACC2, MRPS24, NLRP9, CASP4, OR14C36, CKM, ZBTB12, MAN2B1, ATAD3C, POLR2J, LOC440292, TLX2, WDR62, DHH, CABP5, CXCL16, ABCG2,
UCN2, LOC100132249, TTC24, DDX19A, GGT8P, FCGRT, KRTAP9-4, TMEM37, CLEC3B, NFKB2, AGBL2, KISS1, ADAM15, SLC25A20, STK24, PRX, APOLD1, SOS2, HSPA1A, CIMAP2, C11ORF48, FOXD3, PRSS53, LINC00471, KRT81,
GNG11, STRADA, HSDL2-AS1, PGBDF, HS3ST3A1, SERPINA6, CBX4, SHH, SCGB2A2, NKX6-1, RITA1, MCAT, CLDN19, ZNRF2, FOXL1, TNFSF10, URAD, SOX8, TBC1D17, DACT3, MT1B, HAND2, GZMH, SMCR5, EXOC3L1,
KRTAP12-1, TRIM63, CLCF1, LGALS7, TESK2, TMEM239, ADGRF5P2, PROP1, CASKIN1, TULP2, COL6A3, ADCY4, NET1, IFNL3, CENPH, NAPSB, FRMD1, LAMC3, SLC6A6, PYY2, SERPINB2, BCAM, ZBTB5, PLAT, OR4A15,
SPRY4, ST8SIA2, ITM2A, AANAT, HLA-DOB, TRAPPC3, OR6C65, ACTG1P4, SOS1, HSPA1B, ALPP, GPBAR1, PDGFRA, SEMA4B, MMP19, KCNK4, SLC37A2, FAABTP, SLC34A2, RPP38-DT, MGC45800, BOK, NDUFB10, PCSK7, MRPL42,
RTBDN, KRT3, HINT2, IAPP, SHBG, DMRTA1, ROMO1, NES, NDUFS7, SAMD9L, PNN, SFTPC, HARBI1, COPS7B, DEFB128, TNMD, LCN9, CCDC69, ARTN, HBG1, ACP3, TNXB, PEX26, SBK1, MSLNL,
DPY19L2P3, NOL6, LINC00938, SSTR4, GKN1, TEX264, RPL34-DT, FXYD1, PLIN4, CBX3, FZD10, CASS4, RRAS, DIO3, ACVRL1, KRTAP5-3, EPPK1, SLC30A2, SMAD6, KRTAP10-8, ALDH3B2, WDR31, ATOSB, BGN, TUT7,
GDF11, FGF3, MEGF6, MYBPH, ANO2, ITIH5, ASB16, SNX22, ADAMTSL4, TCN1, DIO3OS, CXCL12, HMX2, EOLA1-DT, TOM1L2, PAX7, KRTAP9-8, ZNF837, IPO13, IL1R1, GFRA4, HNF1A-AS1, SRGN, GH1, CD69,
ARID1B, SLC16A1, RNF113B, NR4A1, GIMAP8, ITCH, TRPV3, CANT1, CCNB3, NDST1, RBMS2, FAM90A27P, KRTAP12-3, TBL3, CD19, TEX44, HLA-E, ST14, IDH3B, THTPA, GDF6, OGFR, FAM219A, ADAMTSL5, SLC17A9,
B3GNT9, DPM2, MAFK, FBLN2, C1QTNF7, LIMS2, IL3RA, CORO7, CYP20A1, KCNQ4, KRTAP10-10, LINC01061, LTBP2, ADGRD2, TPO, C2, GALP, MT1F, C1QTNF6, FLT1, SPEM2, PODXL, ASB16-AS1, PCP2, ZNF846,
AGER, ASAH2, RDH14, ZNF362, PLA2G7, IDH3A, LYPD3, LIN28A, DUSP1, TUBA3D, INKA1, VSTM2B, PLA2G12A, BLOC1S1, S1PR4, PIGC, PLAC9, VENTX, SMIM22, PDE4C, TSPAN10, GPR150, FAM47C, PPY, HDGF,
IGFALS, CSAG4, FLNC, POFUT4, PECAM1, TLR10, RPP38, DAB2, GPX5, VAMP5, NYX, HDHD5-AS1, VPREB3, TBATA, SCAMP1-AS1, CD248, CCDC97, RNASET2, DENND4B, LILRB5, WDR38, C4BPA, ACTRT2, POMC, DCN,
ALDH1B1, ZNF467, SQOR, CNDP1, CCDC134, GABRP, TLX1, NKX3-1, POLM, SLC25A53, TMEM191B, TREML1, ANO7, TGFA, PRSS50, PIP, FCAMR, FXYD5, FOXR1, ECE1, SOX21, C1orf54, SEMG2, KLHL21, TMEM258,
EYA2, TACSTD2, MAFG-AS1, HHAT, FAM215A, LINC00626, PHF7, CCL24, CACNG4, WDR93, CREB3L3, LRP10, TLCD5, C7orf25, UGT2B10, OR1E1, TMEM255B, LENEP, ARHGAP27, SLC5A2, KRTAP2-4, CIMIP5, NFAM1, ERAP2, EMCN,
PEX10, TMEM150B, LOC100289350, RRN3P2, NKX1-2, NFIL3, TYMP, NHLH1, ANP32D, SERINC5, MTA2, MRPL21, TSACC, ATAT1, TMEM278, C3orf22, CDX1, PEX16, SPANXA2-OT1, BOLA3, ABHD16B, AQP4-AS1, LCE1F, GFRAL, BATF2,
SIAH3, UBE2DNL, YIPF2, MFSD2A, NUDT6, SH2D2A, PICALM, LOC100268168, ATP11A, OR10G2, GPR17, BACE1, ABL1, SCRT2, PLSCR3, SCGB1A1, NCKAP5L, ANKRD40CL, CRIP1, MYL6, LCN1, SHROOM1, KRTAP10-5, DPEP2, IL17REL,
AKT1S1, CGB2, PGAP4, PCCB, PLAC4, OXLD1, ADGRA2, OXER1, OPA3, SERF2, C9orf163, PRAM1, TEX56P, SAR1B, LHPP, LENG1, ZNF805, TTTY4B, CDKN1A, DEPDC1B, STARD8, PTGES2-DT, BMP7, SIGIRR, PF4,
CCT8L2, TYROBP, PRELID3B, YDJC, PRR25, ZBTB7C-AS2, QDPR, PPP1R16B, ACKR5, LOC401021, FAM110D, EVI5L, SLC25A5-AS1, POLR2A, KLK14, KCNK7, COLEC10, CD8B, KCND1, WFDC8, ZNF580, MAP1S, FGF10, ATP1A2, WT1-AS,
GALE, CADM4, MMP17, KIRREL2, NAA11, NDOR1, PMAIP1, CABP4, CDK3, TMEM141, NQO2, LBX2-AS1, MCHR2-AS1, PLA2G2D, SLC7A5, SSTR3, MYO15B, COL6A6, P2RY6, RECQL5, DNAJB1, DHX34, ADM5, IFITM2, FAM53B,
SPEM1, CD3G, SSUH2, TRADD, WASHC5, FN1, CORO1B, TAS2R41, RRS1, ITGA9, TTLL9, S1PR2, OR1K1, ADARB2-AS1, AQP2, SLC19A1, ASCL5, NUTM2D, ARHGDIB, CPTP, EPAS1, ZNF707, TRIM29, PPBP, MSTO1,
WNT3A, LGI3, FHL5, NOP9, NPVF, KDELR1, ZPR1, MAFA, RAB29, KRTCAP2, SPN, PHF12, UNC5C, FEZ1, CXCR4, HDAC7, KAAG1, HAGLR, SLFN12, PROC, TDRD10, SPMAP2, SH2D3A, LMO2, HMX3,
TCL6, LRRC8E, PLCXD2, MACC1, ZNF593, SLC22A7, OTUD6A, NR5A2, CDC42EP1, MTSS2, OR8H2, KRTAP19-8, RCSD1, SPHK2, LGALS4, CLDN14, C12orf75, PTRH1, MUC3A, OR5H1, MRC2, ALOX15, CYB561A3, CXCL3, LINC01126,
VSIR, OR10H2, ABHD4, CNGA1, SOFU1, PI3, LHX8, NLRP11, UBE2L3, SIRT2, AMIGO3, LCE1D, GPER1, PHGR1, FERMT1, KRTAP21-1, DBF4B, ZNF324B, SLC11A1, IFITM1, TMEM175, TMEM60, NRARP, TZMP1, MT1G,
RP1L1, OTUD7B, CRB3, GPSM3, ATP6V0A4, NOSTRIN, LOC100132062, BAMBI, NKX2-3, PKP4, AAMDC, COL9A2, MAPKAPK3, EMC2, GJB2, KCNJ14, NXF3, GMIP, TMEM151B, TGFB1, INO80B, C1QB, ZDHHC24, LRRC8D, ASTL,
DOCK1, HLA-K, CYP26C1, TMPRSS12, FZD9, ADAM7, HSD17B3, TAS2R60, LOC284648, KLK9, GALR3, CDKN2A, SLC4A11, KRTAP10-11, H2AC16, CD27-AS1, NCF1, STAB1, SEC14L5, LRRC52, OR5L2, FGFR4, KRTAP2-3, MYEOV, TAS2R39,
ICAM2, IRF8, PPP4C, PRAF2, SOAT2, SDHC, C11orf16, FOS, GPR3, CLDND2, ASMTL-AS1, SOBP, RPP25L, OPN1LW, AGPAT4, ISOC2, FAM138F, OBP2B, ADGRG5, HIP1, KRTAP20-1, ALOX5AP, RBMY1A1, CIMAP1B, MGC34800,
CDSN, NGF, CRYBB3, UNC13D, APCDD1L, ATP8B3, ATP5ME, INTS15, MS4A6E, SOX17, IFITM5, SLC11A2, FAM201A, KRT17P5, PSMG4, FFAR1, UQCR11, COL1A2, ARHGEF1, BPIFB3, OR4C12, NKX2-6, NME8, SDHD, P2RY14,
PRR22, TEAD3, CEBPB, MUC1, ID1, CFAP97D1, GAS8-AS1, ACYP2, PMEL, LRIT2, HACL2, AP2B1, AIF1L, ZNF814, CDK18, MRPS12, SMAD7, BEST2, VHLL, ZFP62, GNLY, PPP2R3A, DUSP8P1, GADD45A, OLIG2,
AJUBA, SDHCP2, UFSP1, DLX4, CDC14C, LOC100289290, OR6W1P, CDC50B, KCNK17, GIPR, ULBP1, AURKA, ZNF2, OR3A3, SIGLEC5, SH3BP2, TMEM184B, ATXN7L2, DMRT2, FIBCD1, MILR1, ESRRB, RER1, ILK, PPP1R14A,
CCNB1, ANKRD44, QRFP, SYPL2, ITGAM, SLC5A4, CSRP1, TMEM204, RIPOR3, HLA-F, BCORP1, CENPB, GPR15LG, LINC02897, LOC400590, LCE1A, PRSS58, MIEN1, RIN2, ANP32B, PRDM7, GGT6, ITIH6, IZUMO4, BAX,
IL22RA2, MRPL2, PMEPA1, ETFBKMT, STARD7, GAB4, OAS3, MAGEC2, LINC00475, FIS1, DCXR, CXCL1, ZBTB26, FUT8-AS1, LAMTOR1, ASAH1, GLI4, WIPF1, FOXC1, DEFB104A, LOC339059, AGRP, VPS18, CACTIN, WFDC10A,
LINC00608, STRA6, PIEZO2, RAB8A, APOD, FAM222A, MGAT5, RSRP1, MYH14, C3, EPHX3, HLA-DRB3, HCG9, HNF1A, CAVIN1, ANXA4, CEL, RIT1, LRP6, NIBAN2, TMPRSS15, GAREM2, FXYD4, EML2, KCTD5,
C2orf76, ACSM2A, KARS1, OR3A1, RNPS1P1, TMEM18, WDFY4, NPY6RP, C11orf65, ADRB2, MAGEA12, MMP11, MT1E, ZC4H2, NEO1, LOC100132831, NOS3, AMBP, OTOP2, ETHE1, HSPA6, MOS, ITGA5, IGLL1, MLLT1,
SPRING1, ADGRG6, CEACAM7, GDF15, LIPC, ACY3, MRPL19, RNASE13, CELA2B, CCND1, DKK4, LDHAL6A, PPDPF, TTLL5, IL9R, XCR1, SLC12A7, C7, LRP1, STAMBP, ASPN, TGIF2, TAF1L, CD58, MTRR,
GAL3ST1, C22orf31, MOGAT3, IVL, CARD10, CSF1R, PAQR7, SLC36A3, PROX2, GM2A, RLN3, LCE3E, ZNF428, MS4A15, WDR83OS, ITGAX, CYP1B1, ZNF664, IGKV1D-8, TMEM59, NAALADL2, RNF126, SDF2L1, TMPRSS6, HPS3,
CH25H, CARMN, LEFTY2, ZNF24, GMFG, BRD3OS, CSF3R, ABCA9, PADI2, NEUROG3, CAPG, BCDIN3D, LTC4S, SLC34A3, SIGLEC17P, MED11, BLTP3B, SLX9, CLEC2D, GGT5, FAM120C, CCDC50, LY96, SWT1, IRF5,
HLA-H, CA14, GPR183, MYCT1, MUC2, MYADML, KRTAP13-1, LINC01233, DLX3, MASTL, GDF5, WASH7P, SPINDOC, CFAP65, IP6K3, RNF207, EDDM3A, TM4SF18, MDFIC, PLOD3, GNRH2, ROBO4, CLDN5, PTER, TEKT4P2,
BTBD18, FPR1, MX2, CD300C, LOC440181, MAGEB1, CILP2, GPR4, PTPN22, CNOT12, CCL14, SYCE1L, TP53INP2, CD74, RNASEH2C, BCAS1, PHC1, MIF4GD, OLFML2A, MYOD1, FCHO1, GSX1, TCIM, ZBTB47, BDNF-AS,
ATPAF1, TARM1, FUT3, TPP2, ERF, EDA, MUC6, LPIN3, AK1, C2CD4B, ANP32CP, TRIM64EP, RARA, HMOX1, HSD17B8, CDK10, SHANK2-AS3, KRTAP5-7, TJP3, KCNK12, HSPB2, ZFP36L1, XPNPEP2, TM6SF2, SIGLEC7,
CR2, RFPL4A, LITATS1, NBPF7P, DPM3, ZNF385A, H2AC7, CTNNA1, NTAN1, R3HDML, ANKMY1, PTMA, EIF5A, CARNS1, ETFB, MGAT1, SLC6A3, UNC93B5, OR10H5, APOM, CHMP1A, LY86, H2BC17, FKBP6, DOCK5,
MYORG, EIF4E2, LINC00545, RABEP1, LAP3, PTPRCAP, TCEA1, P2RY4, HRC, TRMO, HYAL1, DLC1, CYTL1, UGGT1, MAGEA6, LOC644422, LOC400099, SP7, VSIG10, TMEM98, ACTA2, SLC16A11, ZAP70, CEACAM4, DUS3L,
CYP7A1, PRKCSH, SP100, LOC145783, TTLL3, PKD1L2, TSPO, CAVIN3, LHFPL2, CDK5R2, FGD4, LHX3, PPP1R13L, DYNC1I2P1, SLC5A11, UGT8, ERMAP, CARD9, ASPA, GALNT2, OR4D6, NEU4, ZNF488, TTLL8, DNAJC27,
TLK2, PNPLA5, SCAF1, SYNJ2, POLR2C, ADAM29, LINC00957, MARCKSL1, MON1B, KLK6, GPR157, GJC2, MYADML2, GK5, CHADL, KANK3, PGP, S100A11, ZSWIM4, SAA1, HIBADH, BST1, H1-9P, APOBEC3D, JAM2,
TM9SF4, SMR3A, HBB, PTGDS, TMEM179B, MTND4P12, FOLR2, CYP2W1, SMIM1, SP110, C5orf58, TMEM140, RHBDF2, REM2, TNFRSF21, ABHD11, SOD3, OLIG3, PLAAT1, KRTAP5-2, GJA8, SLC6A12, EMP1, ZFPM1, MANF,
KCNV2, PANX3, DISC1, KRTAP3-2, NECAP2, SLC44A1, MTNR1A, FRMPD3, LYPD2, TAAR5, SEPSECS, JUN, CTBP1-DT, IPO8, SACK1E, CCL5, ANKRD40, JADE3, PLEKHB1, KLF3, HBA2, PEPD, CD2, AADACL3, DYNLT1,
SYNE3, MORN2, CFHR3, MST1R, PP14571, APBB2, C1QA, FGD1, FAM89A, TMEM167A, ATP10A, TMEM217, CASP9, CYP4F8, PTDSS2, MYL3, MYH9, SUSD3, CISH, NDUFA3, SAMD1, CBLC, ANGPT4, CACYBP, APCDD1,
RASSF2, NFE2L3, LILRA6, TAAR2, NDNF, FNTB, HPDL, HDHD5, SNORD14E, LAT2, CLEC9A, TMBIM1, FBLN1, CT47A11, NDRG1, YES1, MIB2, TDRP
